# Cluster 6, Limb

Organism: Ambystoma mexicanum
Source: singleCellBase
Tissue: Limb

Markers, PMID 30262634 (1):
APOE

Papers: Single-cell analysis uncovers convergence of cell identities during axolotl limb regeneration
